Organism: Homo sapiens
Source: miEAA, GO Annotations indirect mature

microRNAs (25):
hsa-miR-4649-3p hsa-miR-6893-5p hsa-miR-3934-3p hsa-miR-4722-5p hsa-miR-6884-5p hsa-miR-3157-5p hsa-miR-5192 hsa-miR-3664-3p hsa-miR-4433a-3p hsa-miR-4768-3p hsa-miR-4478 hsa-miR-485-5p hsa-miR-7160-5p hsa-miR-6808-5p hsa-miR-4691-3p hsa-miR-193b-3p hsa-miR-4695-5p hsa-miR-767-3p hsa-miR-192-5p hsa-miR-3929 hsa-miR-888-5p hsa-miR-33a-5p hsa-miR-665 hsa-miR-1827 hsa-miR-940

microRNA set: negative regulation of chondrocyte development (GO:0061182)
